# developmental and epileptic encephalopathy 98

Organism: Xenopus tropicalis
Source: Alliance of Genome Resources disease annotations
Evidence codes: IEA electronic annotation

A developmental and epileptic encephalopathy characterized by onset of seizures in the first decade associated with variable global developmental delay that has material basis in heterozygous mutation in the ATP1A2 gene on chromosome 1q23.

Associated genes (1):
- atp1a2 (ATPase, Na+/K+ transporting, alpha 2 polypeptide): implicated via orthology, IEA based on ATP1A2 (Hsa)

Identifier: DOID:0070384
Synonyms: DEE98; early infantile epileptic encephalopathy 98
Parent terms: is a autosomal dominant disease; is a developmental and epileptic encephalopathy
